Organism: Homo sapiens
Source: ChEA3 tissue library, urinary
Content: genes co-expressed with the factor in samples of this tissue

Co-expressed genes (300):
RP11-255H23.2, ZNF626, BNIP3P8, CCSER1, ZNF33BP1, ZNF528, RP11-420A21.1, ZNF808, FRY, AC091492.2, BNIP3P10, DGKH, ZNF846, SLC68A2P, HECTD2, RP5-1049G16.4, ZNF33A, ZNF737, RP11-255H23.5, ZNF292, BNIP3P24, BRWD1P3, RP11-269G24.8, ZNF254, ZNF493,
ZNF682, BNIP3P25, OMG, CYP4Z2P, REL, ZNF708, NDUFS5P1, NF1, IKZF2, ZNF486, RPL9P30, SPG11, RP11-332O19.2, CRIPTOP5, INPP4B, ARFGEF3, TET2, LCOR, RP11-22B10.3, ZMYM2, TIGD1, ZNF33B, ZNF160, BNIP3P39, BRAF,
RP11-162G10.1, ZNF439, AP000769.1, ARID1B, VPS13C, FRG1KP, SCAF11, CMYA5, CDC42EP3P1, ZNF440, LONP2, BNIP3P16, RP11-351O1.3, ZNF321P, LPP, RPS27P1, BNIP3P26, RP1-95L4.2, ZNF836, BAZ2B, MAPK10, RP11-393I2.2, NFAT5, TBL1XR1, RP11-180P8.4,
SERINC5, TBX3, RP11-995C19.2, CHD9, ATF7IP, RP11-556O9.4, IPO5P1, ZNF562, KB-1562D12.3, AC006461.2, RP11-108A14.2, RPL37P1, AC006539.3, PATJ, BLTP1, DDX18P5, PSMD10P1, FER1L4, RP11-507K12.1, ARID2, TMC7, ZNF350, ZNF75BP, SDR42E1, SMG1,
GS1-165B14.2, ZNF586, RP1-315G1.1, RP11-556O9.3, RP11-274B21.1, ZNF43, ZNF799, ZNF107, ZNF552, ATF7IP2, USP34, DDX3P2, CACNA1D, SMG1P1, TANC2, RP11-8L18.3, KMT2C, DDX3P1, ATP6V0E1P1, ZNF611, COX6CP14, OXR1, ACP6, GCNT4, SPDYE16,
AAK1, HSPE1P11, KRTAP5-7, FSIP2, TMEM154, CYP3A5, VPS13D, B4GALNT2, RP11-351O1.4, ZNF577, SZT2, NPEPPS, ZNF680, POU5F2, TRAK1, KARS1P1, ACTR3C, HLA-DQA1, OR7A19P, PPFIBP2, USP31, CYP19A1, ZNF93, CROT, FNTA,
PGAP1, ZNF561, NAALADL2, ABRA, DENND2D, GAPDHP42, ELK4, ATP8B1, FBXL4, POC1B, CTD-2062A1.2, ADGB, GTF2I, ARHGAP32, CENPUP2, LLNLF-18A12.1, ZNF253, RP11-798G7.4, SGPL1, DDI2, ZNF841, MTCYBP23, RP11-829H16.5, ATOSA, SIDT1,
ADAM32, ZNF83, ZDHHC20, MLH3, BNIP3P40, ZNF441, RP11-453N18.1, AC009310.1, AC091069.1, PPP1R11P2, RP11-474D14.2, POLR2J2, RP1-37M3.8, AGO4, ADAD1P2, SNX14, STON2, RP11-108M11.3, CYP4F12, ZNF436, NPAP1, SOS1, ADAM10, RP11-269G24.7, ZNF320,
BPTF, DENND4C, DDHD1, FRK, AC007000.10, MCTP2, SAMD12, RP11-631M21.7, ACOXL, LNPEP, COX5BP3, ZNF252P, TC2N, ZKSCAN1, ZNF700, TRIM13, FRYL, RABGAP1L, ANKRD50, ARFGEF1, MARK3P1, ZNF443, TRIM4, SPICE1, MKRN5P,
VN1R78P, ZNF587B, VPS13B, SMG1P3, RP11-1023L17.1, ANKMY1, RP11-143H17.1, AC002429.4, UGGT2, ZNF480, PFN1P2, INSYN2A, TSHZ2, USF3, ZNF662, MTND5P32, MINDY2, SORL1, NADSYN1, DHRS2, KRR1P1, ACER2, ZNF280D, MAML3, MSI2,
SLX4IP, AHR, FAT1, TFPI, SPDYE8, RPL17P25, GAREM1, CYB5R2, TULP4, ZNF69, RP11-74D7.1, MRPS21P9, RP11-123C21.2, ARAP2, TPM3P9, RP11-22C11.1, AKAP9, BTF3L4P1, SYTL2, CTNND1, PTPN13, ZNF66, POF1B, SPDYE10, CTD-2331H12.5,
ST3GAL5, FSBP, RP11-550A18.1, ZNF81, RP11-712L6.8, STK32A, APOL4, ARL4AP1, RP11-705C15.2, EHF, AL590762.10, AC005154.8, ZDHHC21, KRTAP5-9, OR5P3, AC008746.5, RP11-340C20.3, MAST4, MKLN1, ZNF141, GDAP2, BTBD16, SLC14A1, CYP4A44P, MAK

Transcription factor: ZNF91 (zinc finger protein 91)
